# GO0001503 ossification

Organism: Rattus norvegicus
Source: miEAA, miRWalk GO mature

microRNAs (13):
- rno-miR-1-3p
- rno-miR-125a-5p
- rno-miR-132-3p
- rno-miR-133a-3p
- rno-miR-133b-3p
- rno-miR-15b-5p
- rno-miR-16-5p
- rno-miR-290
- rno-miR-292-5p
- rno-miR-29b-3p
- rno-miR-30c-5p
- rno-miR-338-3p
- rno-miR-664-3p
